RAC1 (Rac family small GTPase 1)
Homo sapiens, ChIP-Atlas target genes

Method: ChIP-seq peaks within 1 kb of the transcription start site, averaged over public experiments; at most 1,000 genes are listed

Genes ranked by mean peak score (1000):
NPAS4, GRHL2, RBBP8NL, GREB1, BATF, TPD52L1, LSMEM1, SRI, ALDH3B2, ERP27, C1QTNF6, DNPEP, ADARB1, BCAS1, SALL4, HTR5A, TFF1, CCN5, CEP15, ANKRD2, CST6, RNF223, NR2F2, TFAP2C, SULT1A4,
SULT1A3, TRIQK, PIK3C2G, KRTAP3-1, EHF, SLC25A24, XKR7, ESR1, ANXA9, EPS8, GLRA1, SACK1A, PRSS27, RBL2, MTRNR2L2, TBX2, PDZK1, TLE3, TMED8, CATSPERB, KRT8, TTC6, FOXA1, ZMYND8, SLC1A5,
TET3, MIOS, SPRED2, AMZ1, FREM2, IFRD1, CIB3, HSH2D, LYRM1, CYB5R4, POU5F1, PDGFB, DOK7, FBP1, IQSEC3, FKBP4, UBALD2, MTRNR2L8, MACROD1, FGD3, SLC45A4, SMARCD2, LRATD2, OVOL2, TTC39A,
RNF224, P2RX7, C1QTNF9, S100A16, PRSS22, DMRT2, SEPTIN9, SLC7A2, PLEKHF2, MTA3, KCNG3, L1CAM, TMEM229B, PLEKHH1, UPK3BL2, UPK2, TMPRSS11F, S100A10, LMCD1, FMN1, ANKRD1, GTSF1L, AKAP1, SNAP25, LIMA1,
SYTL5, PKP2, UPK3BL1, TARP, FBXL18, PPFIBP2, BCL3, ACP3, CMTR2, WWP1, HES1, CPLX2, CFAP45, UGT1A6, LATS1, PROM2, KIAA1217, MGP, CRISP3, CDS1, EML1, COMT, NAALADL2, ECH1, SEMA3B,
PCDH1, INPP4B, PNKD, TJP1, NFKB2, GUCA2B, MAPK10, KEAP1, HS6ST2, MACC1, LAMC1, PLAGL1, TCHHL1, DTD2, MYZAP, GCOM1, BLNK, HK1, HCAR2, TRIB1, ATP6V0A4, GBA1, CCDC88C, HOPX, NFKBIA,
DHRS3, ADGRF4, SEMA3C, ADIPOQ, STC2, FLOT1, AGR2, CATSPER3, GJA10, PRKCH, TMPRSS13, GUCA2A, KLHL2, SLC66A3, PIK3C2B, ZNF750, CDC42SE1, SVOPL, IL20, SLC16A3, IGSF9, GPNMB, TPD52L2, MANEAL, UNC13D,
CASP7, SHANK2, CHPT1, H3Y1, C18orf63, TIPARP, SCARB1, KCNJ13, PRR15L, IKBKG, SHPK, CTNS, ADAMTSL5, SST, KRT80, ERLN, MBNL2, EPB41L2, UGT2B15, CRKL, LPP, RGPD6, RGPD5, TAS2R13, SMAD3,
RIMS1, NEUROD4, STEAP4, SH3TC2, BEGAIN, GSTP1, AKAP9, BFSP1, IDH1, ZNG1E, SLC25A36, PPARD, TBL1X, LIMCH1, MTMR1, CCNP, RBM47, NBN, BSG, CYP3A43, CAPN8, IDNK, WDR74, NAV2, KRTAP3-2,
EIF2AK2, ZNF185, TBCA, FBXO27, CPNE9, NIPAL2, SNX16, FUT1, BTG1, GRHL1, RPS6KL1, GPRC5A, PRUNE1, MINDY1, ZBTB42, TNFRSF12A, PLAC1, PABPC4L, UNKL, CSK, CITED2, PKP1, ANXA3, ADIRF, IFT43,
LY6E, MME, KCTD3, PDCD2, RAPGEF2, EIF2B5, SERTAD4, ORC2, CCL15, VIPR1, ADGRG6, SNX10, IGFL4, CENPA, ZNF444, PUS10, BHLHE40, VAV3, SYT12, IGSF3, CRIP2, NFE2L2, ANXA2R, ST3GAL4, AFF1,
PCF11, TMEM9, CLN3, RAB40C, DOP1B, DLC1, WBP4, ELF1, BARHL1, VEPH1, CLCN3, TJP2, CDH18, TNS1, SEC14L5, IRF2BPL, ALDOA, TTC3, PIGP, DECR1, ETV6, MAPKAPK3, CISH, ADAP1, RNF43,
RAB11A, CD55, TAL2, EPN3, SLC39A1, GCH1, CABLES2, RHOH, C2CD2, MAZ, CTBP2, IVNS1ABP, MCF2L, ZNG1C, F7, PPM1D, LSM14A, IQCK, TRAF5, SLITRK6, EPHA10, RNPEP, DTNA, TCIRG1, LDAH,
HEBP2, SLC25A42, TACSTD2, RASEF, GMEB1, PLEC, RP1, TMTC2, MTERF2, VWA2, PLA2G10, BCAR3, GATAD1, RFESD, CACNG3, CCN2, TRIM56, PTK6, NSG2, SPPL2A, RGS3, CELSR3, ESRP1, SPTBN4, BLVRB,
NFATC4, TIGD2, PUM2, TBC1D22A, BIN1, ZBTB37, FOXJ3, ZNF346, UPK3B, LGALS8, CORO2A, CD9, NCCRP1, AMOTL2, STX16, CHD3, CYRIB, EFR3A, USP54, KCTD11, PALM3, NT5C2, ITGB2, FNIP2, CUEDC1,
PDE4C, ARHGAP10, ZFHX3, RHOBTB2, HNRNPF, GABPB1, HPN, CXXC5, MID1, AVPI1, ZNG1B, AHCY, NPPB, CEACAM6, OBSL1, INHA, ZNF780A, SLC7A6, SSTR5, TOB1, GSN, HSPB8, VWC2L, BCL7C, PRSS23,
ADCYAP1, ARHGAP32, ID1, SNAI1, ISG20, CDH23, SLC20A1, SCGB1D2, RIGI, NADK, RDX, BRIP1, RASA3, NECTIN4, NEBL, SGMS2, BCAM, ME3, CYP1B1, FUT4, RNF128, BMPR1B, MICOS10-NBL1, MICOS10, TMEM140,
CHN2, TRPC7, TM4SF4, KRT13, KCNB1, SSBP2, NAB2, ARSG, PPEF1, HDAC7, BIN2, DPAGT1, SH3BP4, ARLN, LRFN4, SYT8, ZNG1F, MB, RNF19A, RAB26, TARS1, SPATA2, TUBB2B, PERP, ZNF114,
FGF12, PLA2G4B, IQSEC2, B3GALT5, TP63, CRH, SERPINA1, DMBT1, PDCL3, TNR, RGS22, CAB39L, ANK3, ELF5, SLC44A2, MRPS2, KIFC3, PIERCE1, ARFGEF3, H4C15, H4C14, LAD1, GAS2L1, PNLIPRP1, CROT,
PLS1, ENTPD5, BBOF1, FAM3C, JUP, ELF3, PKD1L2, MAGEA11, ZNF24, SLC3A2, H4C11, GPR78, GABRG2, CALHM2, NRSN1, TRIM16L, SMARCA2, NR1D1, GRB14, RPS6KA2, PERCC1, DNASE2B, PSCA, SP2, MUC5B,
RIN2, AGAP2, LRRC58, GPSM1, BDKRB2, GADD45GIP1, SYTL2, OR2F2, CLDN22, BAIAP2, SERPINA11, CYP4F11, KYAT1, CENPP, UFSP1, RHBDF1, KMT5A, ARHGEF5, ANKRD34C, WDFY3, LARP4, H4C5, STON1, CYP4F3, ZFP62,
ACIN1, MINDY4B, EEA1, MTUS1, YPEL2, KPNA7, KRT4, PKIB, OSGIN2, S100A2, UPF1, NRK, NR0B2, PDE4D, UPK1A, ATP8B1, PTPRH, SELENBP1, GPR87, RARG, KLRF2, SH2D4A, ALDH4A1, ABT1, SLC17A6,
GPR108, RAD52, RPS19, TRIM37, P2RY6, SLC2A10, CTF1, NAIP, NIPSNAP1, VAMP5, PCYT1A, PMEPA1, TRIM45, CHST15, NSUN5, ZNF443, TRAPPC9, TST, SVOP, TMBIM4, ZC3H10, CCL26, TRAF4, CIART, SUN1,
MAPK8IP2, UEVLD, TXNRD2, MARCHF10, SPTSSB, MARCHF11, ATOSA, TAF1B, DMPK, AP3B2, INSL4, GSE1, NBPF1, VIRMA, RAD23B, ARHGEF38, SYNE2, SRRM3, MYLK3, MAPRE2, SOCS2, SRPK2, CLDN24, CRISPLD2, ANKRD36,
H4C8, CUL7, ZNG1A, ACSL3, NXT2, EVPL, TEDC1, SHCBP1L, MICB, VILL, H4C12, DCAKD, RGS16, USP32, RPS29, CADPS, SLC25A26, TTK, SYNE3, TMPRSS4, TFF3, CD46, DDX59, ALG10, MORF4L2,
OSBPL8, MAP3K8, RRAS, CDC50A, ANKRD36C, SMIM5, MAL2, FAM107B, AGAP3, YWHAZ, KCNH6, GOLGA7B, HTR1A, SCNM1, LYSMD1, GPR158, LIN54, MAB21L3, CDIPT, GRAMD1C, FZD1, ZNF552, HR, MUC1, TP53INP2,
ARID5B, C1orf116, TUFT1, RALB, H4C3, VASP, CALB1, RILPL1, FBXO11, NT5DC3, VPS26C, CHRM4, CCND1, GRAMD1A, SIRT4, SHB, RNF144B, CEACAM19, SKIL, GLRA3, PSMD6, ATP6V1G1, ANXA6, ZMYND11, PAXBP1,
KCNK1, TSPAN14, GMFB, RASAL1, NFKBIZ, RGL2, SLFN11, RPRD2, ASIC3, JPH1, GLYATL1, DST, LRRC15, SERINC4, DDX5, SLC26A1, PLEKHG6, PIK3R1, DCLRE1B, CFAP206, AP4B1, TNRC18, TTC21B, DNAJA4, DAAM1,
LARP1, HEATR6, DNMBP, ME1, PDE4DIP, TJP3, KLK6, CLCF1, ZFYVE28, CFAP99, ZG16B, TFAP2A, KCNK2, ANKRD22, KIAA0319, ZNF485, RFFL, MALL, LAMB3, H2BC4, H2AC6, DSN1, ZNF799, SNED1, PLA2G6,
SLC5A11, SLC29A1, POLG2, FRMD6, SCRT1, SH3RF2, BNIPL, S100A8, NQO1, CST5, BMF, NRP1, PRR18, PA2G4, PRR15, MAFA, INO80C, SNX5, MGME1, ENTPD1, PRRT1B, CDYL, SMAGP, NPEPPS, PPP4R1,
BCL2L13, ZBTB38, PITPNM1, MUCL1, MAP2K3, NIPSNAP2, RASSF10, MEF2A, TDRD5, GABPB2, B4GALNT3, ACSS1, MYOF, TPH2, TADA3, ARPC4-TTLL3, ARPC4, PKD2L2, H4C2, BCAS3, SMG8, ITPRID1, ZBTB10, CYP1A1, MEF2C,
CPEB3, ZNF385B, TGM1, KBTBD2, ARAP2, ADGRE5, SNX8, EFCAB10, RHOU, POGLUT3, RASA1, SYF2, GBP2, PKP4, PDCD6IP, ARL14EP, RMDN2, RGPD2, RGPD1, RETREG1, CYP27A1, C5AR2, SEPSECS, PRAG1, TMEM40,
EHD4, STX19, MMP25, TMEM254, ST6GALNAC2, POLR3B, ACACB, CTXN2, ABCG2, HOMEZ, TPBG, SLC25A45, EPB41L1, BASP1, STAP2, APBB1IP, TBC1D15, C1orf162, CALM2, FAF1, USP46, DYNLT4, SEMA4B, HCAR3, FGFBP2,
SIX2, IFITM2, HID1, AHCYL1, MRPL53, ANKRD28, CCDC9B, PPARG, C4orf36, NIBAN2, RXRA, RCOR3, HIVEP1, GDPGP1, CIB1, SRSF1, RPGRIP1, CHST8, PLPP2, CD68, CPNE4, SSH3, SPECC1, EIF1AD, BANF1,
ZNF335, TMEM52B, ATOX1, FHDC1, STARD4, PLXNB2, TEAD3, OSBPL6, NUCKS1, HDDC2, ANKHD1-EIF4EBP3, ANKHD1, PRKAB2, PLCB4, CHD1L, PTPRR, FAM110A, TLNRD1, PISD, LY6D, INTS4, ERCC1, PARP4, SERTAD3, LDB3,
URB1, PLA1A, PRLR, PLOD2, KIF26A, ZYX, NUAK1, KIFBP, SPATA24, ARHGEF35, CYP2C9, PICALM, ZNF34, UBR1, SCRIB, BCR, PLK3, DUSP6, CALCR, VASN, MFAP4, EHMT1, SAXO2, EFL1, COLEC12,
PRUNE2, PEX39, TMEM184A, SMIM15, FAAP20, SLC13A1, RGS10, MREG, PYROXD2, TANK, P4HA1, FAM43A, CYP51A1, KRT73, ZG16, SLC16A6, S100A13, S100A1, DEPP1, WDR55, TUBB8B, PRKG1, OXR1, FAM227B, DTWD1,
C14orf132, SMIM31, SMG7, IQGAP2, GATA2, COL21A1, GPD1L, DNAJC6, ZNF595, CNDP1, LPAR2, FXR1, FSTL3, ATP2C2, CCDC85B, MORN3, HBP1, SPIRE2, HCFC2, GLT8D2, OSBPL2, ITGB1, XRCC5, OVOL1, ADPRHL1,
POLD4, NFIB, NOTCH2NLC, MITD1, HPCA, HNMT, BRINP3, ACER1, HRCT1, SPAM1, HOMER2, SLC10A3, PIP5KL1, PGCKA1, ARRB1, DCAF10, SKA2, PRR11, CD59, BRWD1, ZNF217, TP53INP1, SYNDIG1L, DSTN, TATDN1,
SLC23A2, NDUFB9, MTMR4, MESP1, HAGH, FAHD1, CAMP, B3GALT4, TPTE2, H4C4, GRAMD2B, CAV1, CA10, MATCAP2, IKZF2, ECI1, ANLN, RPH3A, IBA57, SULT1A1, REPS1, PYM1, FRAT1, SEC16A, ZNF366
